decreased duration of mitotic anaphase B
Schizosaccharomyces pombe, PomBase single-locus phenotype annotations

A cellular process phenotype in which the duration of progression through anaphase B of mitosis is shorter than normal. Anaphase B is the stage of mitosis in which the polar microtubules elongate and the two poles of the spindle move farther apart.

Identifier: FYPO:0007072
Synonyms: decreased duration of anaphase B during mitotic cell cycle; decreased duration of mitotic anaphase B during vegetative growth; decreased duration of mitotic anaphase B progression; reduced duration of mitotic anaphase B
Parent terms: is a abnormal mitotic anaphase progression

Genes whose perturbation gives this phenotype (2):
- dis1 (TOG/XMAP215 microtubule plus end tracking polymerase Dis1): dis1delta (deletion, microscopy) PMID:31427431
- klp5 (kinesin-8 family plus-end directed microtubule motor Klp5): klp5delta (deletion, microscopy) PMID:31427431
